# THUMPD1

Organism: Homo sapiens
Source: Harmonizome dataset Pathway Commons Protein-Protein Interactions
Set type: interacting protein
Association: protein-protein associations from low-throughput or high-throughput protein-protein interaction data
Measurement: association by data aggregation

THUMP domain containing 1.  (NCBI Entrez Gene Database, 55623)

Genes (320):
ABCF1, ABT1, ADD3, AIMP1, AIMP2, ALYREF, API5, ASCC3, ASF1A, ASPH, ATIC, BCLAF1, BYSL, CAPRIN1, CCAR1, CDC5L, CHCHD1, CIRBP, CNP, CPSF1, CPSF6, CPSF7, CSDE1, CTNNA3, CTNND1,
DARS1, DAZAP1, DBR1, DDX1, DDX17, DDX18, DDX21, DDX39B, DDX3X, DDX42, DDX47, DDX5, DDX54, DDX6, DHX15, DHX16, DHX38, DHX9, DIS3, DNAH1, DNAJC9, DRG1, DUS3L, EEF1E1, EFTUD2,
EHHADH, EIF2S1, EIF2S2, EIF2S3, EIF3A, EIF3B, EIF3C, EIF3D, EIF3E, EIF3F, EIF3L, EIF4B, EIF4H, ELAVL1, EMG1, EML4, EPRS1, ESF1, EWSR1, EXOSC6, FASTKD2, FBL, FHOD1, FN1, FUBP1,
FUS, FXR1, G3BP1, G3BP2, GEMIN5, GPKOW, GRB7, GRWD1, GTF2B, GTF2E1, GTF2I, GTPBP1, GUF1, H1-10, H1-5, H4C6, HADHB, HARS1, HARS2, HDLBP, HEXIM1, HKDC1, HMGB2, HNF4A, HNRNPA0,
HNRNPA1, HNRNPA2B1, HNRNPA3, HNRNPAB, HNRNPD, HNRNPDL, HNRNPK, HNRNPL, HNRNPLL, HNRNPM, HNRNPR, HNRNPU, HSPA8, HSPA9, IARS1, IGF2BP1, IGF2BP2, IGF2BP3, IK, ILF2, ILF3, IMP3, KARS1, KHSRP, KPNA2,
LARS1, LONP1, LRPPRC, LRRC47, LRRC59, LSM1, LSM14A, LSM2, LSM3, LSM6, LSM7, LUC7L, LUC7L2, LUC7L3, MAP4, MAP4K4, MARCKS, MARS1, MATR3, MCM3, MCM5, METTL1, MOGS, MRM1, MRPL11,
MRPS12, MTDH, MYBBP1A, NAA38, NAP1L1, NARS1, NARS2, NELFB, NME2, NMT1, NOC4L, NOL12, NONO, NOP56, NOP9, NSUN2, NUCLEOLIN, NUDT21, NXF1, PABPN1, PBXIP1, PCBP1, PCBP2, PECR, PEG10,
PEG3, PES1, PGD, PIP4K2A, PLK1, POLR1C, POLR2C, POLR2E, POLR3A, POLR3C, POLRMT, POP4, PPP2R2A, PRKCI, PRKDC, PRMT1, PRP4K, PRPF19, PRPF31, PRPF8, PSPC1, PTBP1, PUF60, PUS1, PUS7,
QARS, RANGRF, RARS1, RBM12, RBM14, RBM39, RBM42, RBMX, RFC1, RNH1, RNMT, RPL22, RPL23, RPL23A, RPL26, RPL3, RPL31, RPL35, RPL38, RPL8, RPN1, RPP30, RPP38, RPS10, RPS11,
RPS12, RPS13, RPS14, RPS15A, RPS18, RPS2, RPS23, RPS24, RPS25, RPS26, RPS28, RPS3, RPS3A, RPS4X, RPS6, RPS7, RPS8, RPS9, RTCA, RTCB, RTRAF, RUVBL1, RXRB, SART1, SERBP1,
SF3B1, SF3B2, SF3B3, SF3B5, SFPQ, SLIRP, SMU1, SMURF2, SND1, SNRNP200, SNRNP70, SNRPA1, SNRPC, SNRPD1, SNRPD2, SNRPD3, SNU13, SPATS2L, SREK1, SRP14, SRP9, SRRT, SRSF1, SRSF11, SRSF2,
SRSF3, SRSF4, SRSF5, SRSF6, SRSF7, SRSF9, SSBP1, STRAP, SUB1, SYNCRIP, TAF15, TARDBP, TARS2, TFB2M, TFPI, THRAP3, THUMPD3, TIA1, TIAL1, TJP1, TJP2, TMEM214, TOP1, TOX4, TRIM25,
TRIM28, TRMT112, TRMT6, TRMT61A, TSLIG3A, TSN, TUBB, U2AF1, U2AF2, UBAP2L, UBC, UHRF1, USP10, USP39, XRCC5, XRCC6, XRN2, YAP1, ZC3H15, ZC3H4

Link: http://www.ncbi.nlm.nih.gov/gene/55623
